ear morphogenesis
Homo sapiens, Gene Ontology annotations

The process in which the anatomical structures of the ear are generated and organized. The ear is the sense organ in vertebrates that is specialized for the detection of sound, and the maintenance of balance. Includes the outer ear and middle ear, which collect and transmit sound waves; and the inner ear, which contains the organs of balance and (except in fish) hearing. Also includes the pinna, the visible part of the outer ear, present in some mammals.

Identifier: GO:0042471
Synonyms: hearing organ morphogenesis
Parent terms: is a embryonic organ morphogenesis; is a sensory organ morphogenesis; part of ear development
Child terms with annotated genes: inner ear morphogenesis (47); outer ear morphogenesis (4); middle ear morphogenesis (6)
Aspect: biological process
Evidence codes: IMP mutant phenotype; ISS sequence or structural similarity

Genes annotated directly (2):
- NIPBL (NIPBL cohesin loading factor): involved in, IMP PMID:8291537
- TBX1 (T-box transcription factor 1): involved in, ISS

Further genes annotated to more specific terms (53):
- ANKRD24 (ankyrin repeat domain 24)
- ATP6V1B1 (ATPase H+ transporting V1 subunit B1)
- ATP8A2 (ATPase phospholipid transporting 8A2)
- CEP290 (centrosomal protein 290)
- CHD7 (chromodomain helicase DNA binding protein 7)
- CLRN2 (clarin 2)
- DCANP1 (dendritic cell associated nuclear protein 1)
- EDNRA (endothelin receptor type A)
- EPHB2 (EPH receptor B2)
- EYA1 (EYA transcriptional coactivator and phosphatase 1)
- FGFR2 (fibroblast growth factor receptor 2)
- GSC (goosecoid homeobox)
- HOXA1 (homeobox A1)
- HPN (hepsin)
- KCNQ1 (potassium voltage-gated channel subfamily Q member 1)
- MYO3A (myosin IIIA)
- MYO3B (myosin IIIB)
- MYO6 (myosin VI)
- NECTIN1 (nectin cell adhesion molecule 1)
- NECTIN3 (nectin cell adhesion molecule 3)
- NEUROG1 (neurogenin 1)
- NOG (noggin)
- OSR1 (odd-skipped related transcription factor 1)
- OSR2 (odd-skipped related transciption factor 2)
- OTOP1 (otopetrin 1)
- PAX2 (paired box 2)
- PAX8 (paired box 8)
- PDZD7 (PDZ domain containing 7)
- PLS1 (plastin 1)
- POU3F4 (POU class 3 homeobox 4)
- PROX1 (prospero homeobox 1)
- REST (RE1 silencing transcription factor)
- SIX1 (SIX homeobox 1)
- SLC44A4 (solute carrier family 44 member 4)
- SOBP (sine oculis binding protein homolog)
- SOD1 (superoxide dismutase 1)
- SOX9 (SRY-box transcription factor 9)
- SPARC (secreted protein acidic and cysteine rich)
- STRC (stereocilin)
- TBX18 (T-box transcription factor 18)
- TBX2 (T-box transcription factor 2)
- TBX3 (T-box transcription factor 3)
- TCAP (titin-cap)
- TFAP2A (transcription factor AP-2 alpha)
- TIFAB (TIFA inhibitor)
- TMIE (transmembrane inner ear)
- TPRN (taperin)
- TTC39C (tetratricopeptide repeat domain 39C)
- TWIST1 (twist family bHLH transcription factor 1)
- USH1C (USH1 protein network component harmonin)
- WHRN (whirlin)
- ZIC1 (Zic family zinc finger 1)
- ZIC3 (Zic family zinc finger 3)
